# blood platelet disease

Organism: Homo sapiens
Source: Rat Genome Database disease ontology annotations
Evidence codes: EXP inferred from experiment; IAGP association of genotype and phenotype

A blood coagulation disease that is characterized by an abnormal increase or decrease in platelets or platelet dysfunction.

Genes annotated directly (6):
- STXBP2 (syntaxin binding protein 2): EXP from CTD PMID:30696774
- CD36 (CD36 molecule (CD36 blood group)): IAGP PMID:11950861
- PLA2G4A (phospholipase A2 group IVA): EXP from CTD PMID:18451993
- FERMT3 (FERM domain containing kindlin 3): EXP from CTD PMID:18278053
- TBXA2R (thromboxane A2 receptor): EXP from CTD PMID:19828703; IAGP PMID:7929844
- GP6 (glycoprotein VI platelet): IAGP PMID:22821001; IAGP PMID:22901851; IAGP PMID:23168074; 2 more

Further genes annotated to more specific terms (265):
IL4, NSD1, HPS4, BLOC1S4, RAB38, IL2, CD40, TFPI, RPS6KA3, IL3, IKZF1, PECAM1, NSD2, NPHP4, HP, VCAM1, SPTA1, MBL2, PKD1, SH2B3, TPM4, SAMD9, HPS5, CDAN1, THPO,
SLC4A1, MTHFR, FCGR3A, CYCS, SMC1A, DOCK8, AGRN, PRKACG, COL5A1, FYB1, RHOG, EPHB4, PTPN11, FBN2, NFKB1, GATA1, HK1, MT-TK, DGKE, SPAST, SLFN14, LPIN2, DNMT3A, AGO1, BAAT,
PDGFB, NQO1, ABCC2, CFH, F10, BLOC1S3, CBL, RAP1B, TMEM67, PPP2R1A, F8, NOS2, IL18, GBA1, DHX34, RUNX1, GSTM1, HOXA11, AFG2A, FAH, ZCCHC8, SMARCAL1, ETV6, EPHB2, ALB,
ANKRD11, IL1RN, SPARC, IFNA2, THBD, TSPEAR, ASPG, ZRSR2, STAT3, CSF3, ABCG5, CXCR4, ADAMTS13, FOS, CPB2, NBEAL2, CD86, KXD1, CAV1, SERPINE1, SET, F2, SRC, AGXT, SMPD1,
TYR, RYBP, TNF, CBR3, TUBB1, TPP2, SH2D1A, PF4, DPYD, CFHR3, ORAI1, CCL3, IL33R, STT3B, COL4A4, IKZF5, PLAU, SCN2A, ACVRL1, FCGR2A, VPS33A, CD46, HPS1, ITGA2B, ITGA2,
XDH, RBM8A, DBR1, AP3D1, RASGRP2, BLOC1S6, SLC7A11, LIG4, ACTB, CD40LG, IFNL3, ELMO2, HPS3, DOCK7, CFHR2, F5, GP1BB, CDH15, MED12, TSEN2, MAGEL2, GFI1B, BRIP1, C2, CFI,
CALR, PRF1, DNMT3B, FCGR2B, DHFR, STAT1, C1GALT1C1, PLA2R1, FRA10AC1, LYST, PLCB2, LOC130060983, EPOR, CFB, PLA2G7, PTPN22, ACTN1, C3, TGFB1, GSTT1, P2RY12, CLDN14, CCL5, ELANE, VEGFA,
UBA1, ELOVL4, DTNBP1, EFCAB13-DT, FGA, RAI1, TCIRG1, VWF, GP9, WAS, ITGB3, CDC42, FLNA, FGG, CFHR1, MIR130A, RABGGTA, KMT2A, IL1A, SLC35A2, JAK2, NBN, GNE, TNFRSF13B, PROC,
STIM1, PLAT, EPO, MPL, SPOP, GATA6, SOCS1, FLI1, ANKRD26, KRAS, GP1BA, IL6, GALE, NF1, HLA-DQB1, ITPA, ANTXR2, IL1B, TUBA8, MPIG6B, IL10, PTPRJ, CSF2, CHEK2, MIR409,
TRMT1, WDR1, CCL2, SPG7, EFL1, PPP1CB, MASTL, AP3B1, RUNX1-AS1, ARPC1B, COL4A5, F7, F3, AP4M1, HLA-A, KCNV2, HPS6, C3AR1, NOS3, RAB27A, KIF15, PDGFA, POLA1, HLA-DRB1, FGF2,
LAMB2, FAS, TNFRSF10A, MECOM, KMT2D, CLDN16, MYH9, SALL4, BLOC1S5, RAB27B, CFHR5, LRBA, CYP11B1, MYB, EIF2S3

Identifier: DOID:2218
Synonyms: blood platelet disorder; blood platelet disorders; platelet disorder; platelet-type bleeding disorder; thrombocytopathy
Parent terms: is a hemorrhagic disease
Child terms with annotated genes: Stormorken syndrome (2); MYH-9 related disease (3); platelet-type bleeding disorder 16 (2); platelet-type bleeding disorder 8 (2); platelet-type bleeding disorder 21 (1); platelet-type bleeding disorder 22 (1); platelet-type bleeding disorder 24 (1); platelet-type bleeding disorder 25 (1); Glanzmann thrombasthenia 2 (1); gray platelet syndrome (2); platelet-type bleeding disorder 9 (1); platelet-type bleeding disorder 10 (2); platelet-type bleeding disorder 19 (1); platelet-type bleeding disorder 17 (1); Quebec platelet disorder (1); platelet-type bleeding disorder 18 (1); platelet-type bleeding disorder 15 (2); platelet-type bleeding disorder 20 (1); platelet-type bleeding disorder 11 (1); immunodeficiency 71 (1); X-linked dyserythropoietic anemia (1); von Willebrand's disease (9); thrombocytopenia (212); Bernard-Soulier syndrome (4); Glanzmann thrombasthenia 1 (7); platelet storage pool deficiency (26); thrombocytosis (24); Gastrointestinal Ulceration, Recurrent, with Dysfunctional Platelets (1); Familial Platelet Disorder with Associated Myeloid Malignancy (4); Platelet-Type Bleeding Disorder 13 (2)
